GO term: zymogen binding
Species: Sus scrofa
Database: Gene Ontology annotations
Description: Binding to a zymogen, an enzymatically inactive precursor of an enzyme that is often convertible to an active enzyme by proteolysis.
Identifier: GO:0035375
Parent terms: is a enzyme binding
Aspect: molecular function
Evidence codes: IBA biological aspect of ancestor; ISS sequence or structural similarity

Genes annotated directly (2):
- CSN1S2 (alpha(s2)-casein): enables, IBA
- DMBT1 (deleted in malignant brain tumors 1): enables, ISS
